delta(3)-delta(2)-enoyl-CoA isomerase activity
Homo sapiens, Gene Ontology annotations

Catalysis of the reactions: a (3Z)-enoyl-CoA = a 4-saturated (2E)-enoyl-CoA or a (3E)-enoyl-CoA = a 4-saturated (2E)-enoyl-CoA.

Identifier: GO:0004165
Synonyms: delta3-cis-delta2-trans-enoyl-CoA isomerase; delta3-delta2 enoyl-CoA isomerase activity
Parent terms: is a intramolecular oxidoreductase activity, transposing C=C bonds
Aspect: molecular function
Evidence codes: IBA biological aspect of ancestor; IDA direct assay; IEA electronic annotation; ISS sequence or structural similarity; NAS non-traceable author statement

Genes annotated directly (4):
- ECHS1 (enoyl-CoA hydratase, short chain 1): enables, IEA
- EHHADH (enoyl-CoA hydratase and 3-hydroxyacyl CoA dehydrogenase): enables, IEA; ISS
- ECI2 (enoyl-CoA delta isomerase 2): enables, IDA PMID:10419495; IEA; ISS; IBA
- ECI1 (enoyl-CoA delta isomerase 1): enables, NAS PMID:7818490; NAS PMID:7829074; IEA; ISS; 1 more
